Decreased CD8-positive, Alpha-Beta Memory T Cell Number MP:0010839
Mus musculus, Enrichr library MGI Mammalian Phenotype Level 4 2024

Set type: genes associated with a phenotype
Resource: http://www.informatics.jax.org/

Genes (10):
Ppp3cb Siglecg Traf3ip3 Themis Diaph1 Ptprc SERPINA3 Zfp335 Tap1 Samd3
